negative regulation of bone development
Canis lupus familiaris, Gene Ontology annotations

Any process that stops, prevents or reduces the frequency, rate or extent of bone development.

Identifier: GO:1903011
Synonyms: down regulation of bone development; down-regulation of bone development; downregulation of bone development
Parent terms: is a negative regulation of developmental process; is a negative regulation of multicellular organismal process; is a regulation of bone development
Regulates: negatively regulates bone development
Aspect: biological process
Evidence codes: ISS sequence or structural similarity

Genes annotated directly (1):
- BGLAP (bone gamma-carboxyglutamate protein): involved in, ISS
